decreased triiodothyronine level
Mus musculus (genes given as human orthologs), Harmonizome dataset MPO Gene-Phenotype Associations

reduced amount of a thyroid hormone that regulates growth and development, controls some metabolic processes and body temperature, and negatively regulates secretion of thyrotropin by the pituitary gland (Mammalian Phenotype Ontology, MP_0005473)

Link: http://www.informatics.jax.org/searches/Phat.cgi?id=MP:0005473
Set type: phenotype
Association: gene-phenotype associations from phenotyping studies of knockout mice
Measurement: association by various assays depending on phenotype

Genes (19):
- ARRDC3 (arrestin domain containing 3)
- CRYM (crystallin mu)
- DIO3 (iodothyronine deiodinase 3)
- EDN2 (endothelin 2)
- FRK (fyn related Src family tyrosine kinase)
- GHR (growth hormone receptor)
- ITPRID2 (ITPR interacting domain containing 2)
- MED1 (mediator complex subunit 1)
- NCOR1 (nuclear receptor corepressor 1)
- PAX8 (paired box 8)
- RUNX2 (RUNX family transcription factor 2)
- SLC16A2 (solute carrier family 16 member 2)
- SLCO1C1 (solute carrier organic anion transporter family member 1C1)
- SMPD3 (sphingomyelin phosphodiesterase 3)
- TG (thyroglobulin)
- THRA (thyroid hormone receptor alpha)
- TRHR (thyrotropin releasing hormone receptor)
- TSHR (thyroid stimulating hormone receptor)
- TTR (transthyretin)
